# heart development

Organism: Sus scrofa
Source: Gene Ontology annotations
Aspect: biological process
Evidence codes: IBA biological aspect of ancestor; IEA electronic annotation; ISS sequence or structural similarity

The process whose specific outcome is the progression of the heart over time, from its formation to the mature structure. The heart is a hollow, muscular organ, which, by contracting rhythmically, keeps up the circulation of the blood.

Genes annotated directly (8):
- TGFBR1 (transforming growth factor beta receptor 1): involved in, IBA; ISS
- POPDC1 (popeye domain cAMP effector 1): involved in, ISS; IBA; IEA
- TGFB2 (transforming growth factor beta 2): involved in, IBA; ISS
- NTRK3 (neurotrophic receptor tyrosine kinase 3): involved in, IEA; ISS
- GJA1 (gap junction protein alpha 1): involved in, IEA; IBA
- MEF2C (myocyte enhancer factor 2C): involved in, ISS
- SOX4 (SRY-box transcription factor 4): involved in, ISS; IEA
- WT1 (WT1 transcription factor): involved in, IEA; ISS

Genes annotated directly: involved in, IEA (40):
- ECE1 (endothelin converting enzyme 1)
- PKD2 (polycystin 2, transient receptor potential cation channel)
- PTPN11 (protein tyrosine phosphatase non-receptor type 11)
- KCNQ1 (potassium voltage-gated channel subfamily Q member 1)
- FOXF1 (forkhead box F1)
- PKD1 (polycystin 1, transient receptor potential channel interacting)
- RBP4 (retinol binding protein 4)
- ECE2 (endothelin converting enzyme 2)
- NKX3-1 (NK3 homeobox 1)
- DAW1 (dynein assembly factor with WD repeats 1)
- SH3PXD2B (SH3 and PX domains 2B)
- WNK1 (WNK lysine deficient protein kinase 1)
- FOXC2 (forkhead box C2)
- CACNA1C (calcium voltage-gated channel subunit alpha1 C)
- GATA6 (GATA binding protein 6)
- HSPB7 (heat shock protein family B (small) member 7)
- DZIP1 (DAZ interacting zinc finger protein 1)
- ATF2 (activating transcription factor 2)
- SALL1 (spalt like transcription factor 1)
- I3LUB6
- PRICKLE1 (prickle planar cell polarity protein 1)
- WNT3A (Wnt family member 3A)
- APELA (apelin receptor early endogenous ligand)
- MYOCD (myocardin)
- HTR2B (5-hydroxytryptamine receptor 2B)
- A0A8W4FHE4
- POU4F2 (POU class 4 homeobox 2)
- FOXL1 (forkhead box L1)
- POU4F1 (POU class 4 homeobox 1)
- EDNRA (endothelin receptor type A)
- TBX5 (T-box transcription factor 5)
- CDKN1A (cyclin dependent kinase inhibitor 1A)
- FBN1 (fibrillin 1)
- FLRT3 (fibronectin leucine rich transmembrane protein 3)
- STRA6 (signaling receptor and transporter of retinol STRA6)
- NIPBL (NIPBL cohesin loading factor)
- NOTCH1 (notch receptor 1)
- BMP2 (bone morphogenetic protein 2)
- GATA4 (GATA binding protein 4)
- GATA5 (GATA binding protein 5)

Genes annotated directly: involved in, IBA (33):
CACYBP, DNAAF4, HEG1, HAND1, NEK8, ASB2, POPDC3, SMYD2, PDLIM1, SMYD1, FN1, PDLIM4, POPDC2, BMP6, SOX9, PDLIM7, HAND2, PDLIM5, KDM6A, TGFB3, PKP2, MEF2B, KDM6B, PDLIM2, BMP7,
HOPX, APLNR, PDLIM3, ZFPM1, SMYD3, ACVRL1, GJA5, TGFBR2

Genes annotated directly: involved in, IBA; IEA (5):
- TGFB1 (transforming growth factor beta 1)
- TAB2 (TGF-beta activated kinase 1 (MAP3K7) binding protein 2)
- ADAP2 (ArfGAP with dual PH domains 2)
- ZDHHC16 (zinc finger DHHC-type palmitoyltransferase 16)
- SOX17 (SRY-box transcription factor 17)

Further genes annotated to more specific terms (122):
- CDH11 (cadherin 11)
- CCM2L (CCM2 like scaffold protein)
- ALPK2 (alpha kinase 2)
- FOXH1 (forkhead box H1)
- TIE1 (tyrosine kinase with immunoglobulin like and EGF like domains 1)
- ALPK3 (alpha kinase 3)
- NKX2-5 (NK2 homeobox 5)
- WNT11 (Wnt family member 11)
- TWIST1 (twist family bHLH transcription factor 1)
- NRP1 (neuropilin 1)
- WNT5A (Wnt family member 5A)
- NOTCH3 (notch receptor 3)
- SLIT2 (slit guidance ligand 2)
- SLIT3 (slit guidance ligand 3)
- CTNNB1 (catenin beta 1)
- TCAP (titin-cap)
- MYLK2 (myosin light chain kinase 2)
- ANK2 (ankyrin 2)
- HEY2 (hes related family bHLH transcription factor with YRPW motif 2)
- SMAD6 (SMAD family member 6)
- SMAD4 (SMAD family member 4)
- MESP2 (mesoderm posterior bHLH transcription factor 2)
- GSK3A (glycogen synthase kinase 3 alpha)
- TNNI3 (troponin I3, cardiac type)
- DLL1 (delta like canonical Notch ligand 1)
- SIK1 (salt inducible kinase 1)
- NPY2R (neuropeptide Y receptor Y2)
- ADGRG6 (adhesion G protein-coupled receptor G6)
- MYL3 (myosin light chain 3)
- PROX1 (prospero homeobox 1)
- CSRP3 (cysteine and glycine rich protein 3)
- SMO (smoothened, frizzled class receptor)
- EMILIN1 (elastin microfibril interfacer 1)
- RYR1 (ryanodine receptor 1)
- LRP2 (LDL receptor related protein 2)
- VANGL2 (VANGL planar cell polarity protein 2)
- EDN1 (endothelin 1)
- CER1 (cerberus 1, DAN family BMP antagonist)
- DNAAF1 (dynein axonemal assembly factor 1)
- BMP10 (bone morphogenetic protein 10)
- TBX20 (T-box transcription factor 20)
- DIPK2A (divergent protein kinase domain 2A)
- JAG1 (jagged canonical Notch ligand 1)
- SMAD2 (SMAD family member 2)
- ELN (elastin)
- ROCK2 (Rho associated coiled-coil containing protein kinase 2)
- F1RTW1
- TGFBR3 (transforming growth factor beta receptor 3)
- DLL4 (delta like canonical Notch ligand 4)
- NEBL (nebulette)
- PDGFRB (platelet derived growth factor receptor beta)
- GREM1 (gremlin 1, DAN family BMP antagonist)
- HEYL (hes related family bHLH transcription factor with YRPW motif like)
- DCHS2 (dachsous cadherin-related 2)
- PDGFRA (platelet derived growth factor receptor alpha)
- APLN (apelin)
- IHH (Indian hedgehog signaling molecule)
- ENG (endoglin)
- MED1 (mediator complex subunit 1)
- CFC1 (cryptic, EGF-CFC family member 1)
- SGCZ (sarcoglycan zeta)
- LEMD2 (LEM domain nuclear envelope protein 2)
- MYBPC3 (myosin binding protein C3)
- NEB (nebulin)
- SGCD (sarcoglycan delta)
- SMAD7 (SMAD family member 7)
- NRAP (nebulin related anchoring protein)
- LRRC10 (leucine rich repeat containing 10)
- IRX3 (iroquois homeobox 3)
- TNFRSF1B (TNF receptor superfamily member 1B)
- SOX11 (SRY-box transcription factor 11)
- DSP (desmoplakin)
- CCDC40 (coiled-coil domain 40 molecular ruler complex subunit)
- NRP2 (neuropilin 2)
- MAML1 (mastermind like transcriptional coactivator 1)
- RHOA (ras homolog family member A)
- HES1 (hes family bHLH transcription factor 1)
- NPHP3 (nephrocystin 3)
- RBM20 (RNA binding motif protein 20)
- TBX19 (T-box transcription factor 19)
- SEMA3C (semaphorin 3C)
- SNAI1 (snail family transcriptional repressor 1)
- MYL7 (myosin light chain 7)
- TNFRSF1A (TNF receptor superfamily member 1A)
- MESP1 (mesoderm posterior bHLH transcription factor 1)
- ID2 (inhibitor of DNA binding 2)
- PLXNA4 (plexin A4)
- EMP2 (epithelial membrane protein 2)
- ZFPM2 (zinc finger protein, FOG family member 2)
- EPHB4 (EPH receptor B4)
- NKX2-6 (NK2 homeobox 6)
- SPRED1 (sprouty related EVH1 domain containing 1)
- MTOR (mechanistic target of rapamycin kinase)
- HAS2 (hyaluronan synthase 2)
- SHOX2 (SHOX homeobox 2)
- CHRD (chordin)
- FLRT2 (fibronectin leucine rich transmembrane protein 2)
- MYLK3 (myosin light chain kinase 3)
- S1PR1 (sphingosine-1-phosphate receptor 1)
- PITX2 (paired like homeodomain 2)
- ROBO2 (roundabout guidance receptor 2)
- PLXND1 (plexin D1)
- DCHS1 (dachsous cadherin-related 1)
- TNNT2 (troponin T2, cardiac type)
- NDUFV2 (NADH:ubiquinone oxidoreductase core subunit V2)
- ADAMTS5 (ADAM metallopeptidase with thrombospondin type 1 motif 5)
- ADAMTS19 (ADAM metallopeptidase with thrombospondin type 1 motif 19)
- ISL1 (ISL LIM homeobox 1)
- NPY5R (neuropeptide Y receptor Y5)
- TBX18 (T-box transcription factor 18)
- CHD7 (chromodomain helicase DNA binding protein 7)
- RB1 (RB transcriptional corepressor 1)
- DVL1 (dishevelled segment polarity protein 1)
- MYH7 (myosin heavy chain 7)
- SFRP2 (secreted frizzled related protein 2)
- DVL2 (dishevelled segment polarity protein 2)
- KDR (kinase insert domain receptor)
- TNNC1 (troponin C1, slow skeletal and cardiac type)
- SRF (serum response factor)
- NPY1R (neuropeptide Y receptor Y1)
- CDC42 (cell division cycle 42)
- GATA3 (GATA binding protein 3)

Identifier: GO:0007507
Parent terms: is a animal organ development; part of circulatory system development
Child terms with annotated genes: heart morphogenesis (108); endocardium development (4); heart valve development (37); endocardial cushion development (19); cardiac chamber development (67); adult heart development (6); embryonic heart tube development (28); cardiocyte differentiation (45); atrioventricular canal development (7); cardiac muscle tissue development (66); pericardium development (8); heart growth (6); cell migration involved in heart development (10); coronary vasculature development (12); determination of heart left/right asymmetry (19); cardiac jelly development (1)
